GO term: positive regulation of autophagosome-lysosome fusion
Species: Homo sapiens
Database: Gene Ontology annotations
Description: Any process that activates or increases the rate which autophagosomes fuse with a vacuole (yeast) or lysosome (e.g. mammals and insects).
Identifier: GO:0160177
Parent terms: is a positive regulation of vesicle fusion
Regulates: positively regulates autophagosome-lysosome fusion
Aspect: biological process
Evidence codes: IGI genetic interaction

Genes annotated directly (2):
- ZNRF1 (zinc and ring finger 1): involved in, IGI with FB:FBgn0029911 PMID:38360932
- ZNRF2 (zinc and ring finger 2): involved in, IGI with FB:FBgn0029911 PMID:38360932
